GO term: regulation of inflammatory response to wounding
Species: Danio rerio
Database: Gene Ontology annotations
Description: Any process that modulates the frequency, rate or extent of the inflammatory response to wounding.
Identifier: GO:0106014
Parent terms: is a regulation of inflammatory response; is a regulation of response to wounding
Regulates: regulates inflammatory response to wounding
Child terms with annotated genes: negative regulation of inflammatory response to wounding (1)
Aspect: biological process
Evidence codes: IDA direct assay

Genes annotated directly (1):
- tmsb (thymosin, beta): acts upstream of or within, IDA PMID:23820300

Further genes annotated to more specific terms (1):
extl3
